Set: PMC5011664 F1
Species: Homo sapiens
Database: Enrichr library PFOCR Pathways 2023
Study: PMC5011664
Set type: genes read from a pathway figure of a published paper
Resource: https://pfocr.wikipathways.org/

Genes (9):
CSNK1A1 LRP6 LRP5 CDH1 CTNNB1 TLE1 BTRC GSK3B APC
